# biliary tract benign neoplasm

Organism: Saccharomyces cerevisiae S288C
Source: Alliance of Genome Resources disease annotations
Evidence codes: IEA electronic annotation

A hepatobiliary benign neoplasm located in the biliary tract.

Associated genes (4):
- URA7 (CTP synthase URA7): marker via orthology, IEA based on CTPS1 (Hsa)
- MGT1 (methylated-DNA--protein-cysteine methyltransferase): marker via orthology, IEA based on MGMT (Hsa)
- MEU1 (S-methyl-5-thioadenosine phosphorylase): implicated via orthology, IEA based on MTAP (Hsa)
- URA8 (CTP synthase URA8): marker via orthology, IEA based on CTPS1 (Hsa)

Further genes annotated to more specific terms (29):
- IDP3 (isocitrate dehydrogenase (NADP(+)) IDP3)
- GZF3 (Gzf3p)
- HSP82 (Hsp90 family chaperone HSP82)
- GAT1 (Gat1p)
- OSH3 (oxysterol-binding protein related protein OSH3)
- CPR1 (peptidylprolyl isomerase CPR1)
- VPS30 (beclin 1)
- TEP1 (putative phosphatidylinositol-3,4,5-trisphosphate 3-phosphatase)
- CMP2 (calcineurin catalytic subunit A)
- CYC1 (cytochrome c isoform 1)
- SWH1 (oxysterol-binding protein related protein SWH1)
- OSH2 (oxysterol-binding protein related protein OSH2)
- CRM1 (exportin CRM1)
- CPR3 (peptidylprolyl isomerase CPR3)
- RSC2 (Rsc2p)
- OGG1 (8-oxoguanine glycosylase OGG1)
- YCF1 (ATP-binding cassette glutathione S-conjugate transporter YCF1)
- CTF4 (chromatin-binding protein CTF4)
- RSC1 (RSC subunit protein RSC1)
- MET13 (methylenetetrahydrofolate reductase (NAD(P)H) MET13)
- HSC82 (Hsp90 family chaperone HSC82)
- IDP2 (isocitrate dehydrogenase (NADP(+)) IDP2)
- CYC7 (cytochrome c isoform 2)
- HDA1 (histone deacetylase HDA1)
- BOR1 (Bor1p)
- MUP1 (Mup1p)
- IDP1 (isocitrate dehydrogenase (NADP(+)) IDP1)
- CNA1 (calcineurin catalytic subunit A)
- MET12 (methylenetetrahydrofolate reductase (NAD(P)H) MET12)

Identifier: DOID:0050625
Synonyms: biliary tract neoplasms; extrahepatic bile duct neoplasm; neoplasm of extrahepatic bile ducts; tumor of the extrahepatic bile duct
Parent terms: is a hepatobiliary benign neoplasm; is a biliary tract disease
Child terms with annotated genes: common bile duct neoplasm (1); Bile Duct Neoplasms (31)
